GO term: short-term memory
Species: Macaca mulatta
Database: Gene Ontology annotations
Description: The memory process that deals with the storage, retrieval and modification of information received a short time (up to about 30 minutes) ago. This type of memory is typically dependent on direct, transient effects of second messenger activation.
Identifier: GO:0007614
Parent terms: is a memory
Aspect: biological process
Evidence codes: IDA direct assay; IEA electronic annotation; ISS sequence or structural similarity

Genes annotated directly (5):
- CALB1 (calbindin 1): involved in, IEA
- CHRNA7 (cholinergic receptor nicotinic alpha 7 subunit): involved in, IDA PMID:17898229
- CUX2 (cut like homeobox 2): involved in, IEA; ISS
- MDK (midkine): involved in, IEA
- NPAS4 (neuronal PAS domain protein 4): involved in, IEA
